Factor: ATAD3A (ATPase family AAA domain containing 3A)
Species: Homo sapiens
Database: ChIP-Atlas target genes
Method: ChIP-seq peaks within 1 kb of the transcription start site, averaged over public experiments; at most 1,000 genes are listed

Genes ranked by mean peak score (1000):
NPAS4, IQSEC3, XKR7, HTR5A, MTRNR2L2, GLRA1, CELSR3, CPLX2, EPHA10, MTRNR2L8, L1CAM, MAPK8IP2, RAB37, SNAP25, SCRT1, CHGB, SST, CYB5R4, BARHL1, LHFPL5, UNC80, OGDHL, HPCA, ANK1, SLC12A5,
KCNH6, PGBD5, VWC2L, STMN3, PDE1C, CHGA, WDR36, DNAJC6, VGF, MMP24, NPPB, MARCHF4, NTSR2, FAM227B, DTWD1, SCG3, CPNE9, STX16, SLC39A3, SVOP, PTPRN, SRRM3, KCNK12, DTD2, SCGN,
GTF3C3, GRIA2, CCDC92B, MRPL44, SNRPB2, FUS, H4C12, BRMS1L, WTAP, SOD2, GRM1, GCFC2, DNMT3A, HAPSTR1, DPY19L4, INTS12, HECTD1, GSTCD, SMIM26, HEATR5A, RMND5A, HS3ST2, CALM2, GEMIN2, GRM2,
SNX5, MGME1, ACSL6, SRP54, SLC25A21, H3-3B, OPRM1, LACC1, CCDC122, TRDMT1, CLVS1, MNAT1, SCRT2, PIGF, CRIPT, ANKHD1-EIF4EBP3, ANKHD1, PNN, ANKRD36, MAT2A, MRPL39, DCP1B, COPS7B, ARL6IP1, SPATC1L,
PDE4C, NOL7, SRSF6, RANBP3, PSMD3, DHRS4L2, TANK, SRSF2, MFSD11, CDC27, STX18, NBPF1, KLHL9, SLC25A3, POLR2C, TRIM44, CHRM4, HEMK2, MBIP, SRSF1, MARCHF7, TOB1, DUS4L-BCAP29, DUS4L, COG5,
PHF3, HDAC4, NSFL1C, NGDN, AAR2, PIK3R3, H1-4, FAM53C, CDC25C, ATP5F1E, TRMO, CRH, CHRNB2, TBC1D32, EVI5, SEC23A, TTI1, SCG2, RPRD1B, GPR6, GDAP1, DNAJC19, CPNE4, LYSET, PSMD14,
MOAP1, KANSL3, H4C3, CTNNB1, PRKRA, PJVK, HES3, NDUFAF5, ESF1, SF3A3, MED31, C17orf100, BICDL1, POLR2J3, NOC3L, C14orf119, ACYP2, ACIN1, VRK2, NABP1, H4C15, H4C14, SCAMP5, EPM2A, ZNF451,
TIGD1, MFF, EIF4E2, UQCC6, DSTYK, DNAJC25-GNG10, DNAJC25, LUC7L, DAD1, POLR3E, IPO11, PET117, KAT14, SCFD1, TMEM242, GCA, LCLAT1, TMEM169, THUMPD1, PECR, NUF2, TRAF6, RBM28, RAG1, XRCC5,
USPL1, HMGB1, ZC3H6, RCBTB2, RPL21, ZNF638, TMEM230, TMEM181, RANBP2, PAQR4, GJA10, PSMD12, DNAH14, CFL2, CDC16, TARS3, LEMD3, GMCL1, TACO1, HNMT, SULT6B1, GOPC, CEBPZOS, ASAH1, ITFG2,
EFCAB13, SEZ6, CYCS, XRN2, MMADHC, TSLIG3B, DARS1, SLC25A36, FANCL, CPPED1, CKMT1A, TPH2, SMAD5, CWC25, AP3B2, SREK1IP1, NDUFA10, KATNA1, CWC27, ANKRD36C, TTC32, SRSF7, MIPOL1, H4C11, RAB11FIP2,
NUP62, IL4I1, ATF5, AMZ2, TUBGCP3, CETN3, RTF2, SPAG16, PRORP, PPP2R3C, FOXJ3, FN1, PBLD, MTF2, HNRNPH3, DHX9, UBE2D3, SLC44A1, RRN3, PEX3, MTBP, MRPL13, GPR158, CRNKL1, CISD2,
CFAP61, AMMECR1L, ADAT2, ZNFX1, ICE2, CCNC, THOC3, PREPL, FAN1, CAMKMT, AATF, RSL1D1, ZNF518A, SLC7A6OS, PRMT7, MOB4, HPS5, GTF2H1, C15orf61, SEZ6L2, PLK4, PGRMC2, NRSN1, CCDC88A, ASPHD1,
TRIP4, SPTSSA, HADH, SRP14, NRL, EIF2AK3, SSR3, FBXO33, THUMPD2, EIF4A3, CUL5, SUPT7L, SLC4A1AP, NCAPG, MRTFB, LDAH, CDC50A, RPS6, NUDC, NET1, LMAN1, C10orf88, SLC38A2, MMAA, HSPE1-MOB4,
HSPE1, HSPD1, WDR43, TSPAN10, TMEM101, SMIM15, NPLOC4, AGPS, WASHC1, PUM2, FLRT3, FIGN, BPGM, KIAA1586, CMTR2, IFT56, TMEM209, GFPT1, C17orf75, AGBL3, TCFL5, SLC35A3, RPL37A, KDM3A, SYNDIG1L,
COX16, ZNG1E, ZNG1C, ATP6V1C1, GTF2H2C_2, GTF2H2, DDIT4, THADA, PSMA6, PNRC2, H2BC17, H2AC17, WDR35, TM9SF4, STARD4, PRKACB, GOSR2, FAM174A, COX7C, RHOB, PERP, NUBP1, DDX18, TSEN15, RAMAC,
PELI1, OSTC, ARL14EP, WDR4, FAM177A1, CDKN2C, CCDC91, C6orf89, RPL5, NSG2, KCNH4, COG6, ZSCAN9, WASHC2C, RPS27L, ARHGAP5, ZSCAN26, ZNF337, SUPT3H, PTPN4, PIP4P2, MKLN1, CPQ, ASNSD1, ASDURF,
ABT1, YARS1, S100PBP, PRMT5, NDUFB4, IKZF3, ANKRD36B, TM9SF1, NMS, NEDD8-MDP1, NEDD8, LAMTOR5, GMPR2, CEP43, BLOC1S5, ABRAXAS1, TRIM8, TMEM237, SRSF5, PTCD3, POLR1A, NAGK, CDK8, SUGCT, SEC23B,
SCN9A, RTTN, MYLIP, MPLKIP, MOCS3, MAPK8, FEM1C, DPM1, CEP295, ATP6V1G1, ZNF76, ZC3H15, TTC14, PCNX4, NSRP1, LRRC37A3, KDM4A, IMPA1, HASPIN, ZNF343, USP33, RAD54L2, OSBPL8, NOB1, CHCHD3,
BCLAF1, TRMT6, SLC25A13, RAD50, RAB10, NT5C3A, MCM8, HIF1A, GAGE2C, GAGE2B, GAGE2A, G2E3, CEP126, NUP54, KDM8, HBQ1, GSK3B, SSB, ROMO1, RGPD8, RGPD6, RGPD5, PPM1B, NFS1, LTV1,
LEPROT, LEPR, H1-2, GORASP2, DHRS2, NMT1, MRS2, DCAKD, C16orf95, ATP6V1B2, SMARCAL1, SF3B6, RABGGTA, NPM1, MDP1, LATS1, FILIP1L, FAM228B, XPO5, TMEM106B, SPRTN, RAD54B, POLH, NPHP3, HSD17B12,
EXOC8, EIF5A2, DNAJC3, COX18, COPB1, CEP192, AKAP10, ABCA5, ZNF84, PGGT1B, MTHFD2, EBAG9, CFAP418, RPS12, NAA20, MED23, ITPRID2, H3C7, CYRIB, ZNG1A, ZBTB45, XKR9, RBKS, OSGEPL1, LACTB2,
BABAM2, ZC3H14, TRIM26, SMC5, SLC38A1, SLC35B3, SDHAF3, SAP30, RPP30, NDUFS4, MTMR2, LSM5, HBS1L, GRPEL2, GPHRA, DNER, DDX5, BAZ2B, AKAIN1, SNAI1, RBBP9, PDE11A, PANK2, MARCHF8, HMGN4,
FMNL3, DYNC1I2, AKAP7, USP40, RABIF, QKI, PCNA, NEK1, FAM161A, CDK5RAP1, CCN2, ASMTL, ZNF391, VEZF1, TOGARAM1, SEPSECS, SEC61G, RWDD1, RFC1, PLAG1, ORC2, KLHL28, CHCHD7, TFB1M, SRP9,
SNRPC, SEC22C, PYGB, NKTR, KLF5, DDX19A, ZNF23, VPS16, SELENOT, PCED1A, NEK9, MPHOSPH10, MLH3, MCEE, MAD2L1, LIMS1, JPT1, ID2, HIBCH, GNAI3, EAPP, DNAJC11, DDX59, CHORDC1, ZCWPW2,
UTP3, UGGT1, SERPINI1, PGAP1, PDCD10, HEATR5B, H4C8, GPATCH11, FIP1L1, FARSB, F5, DDX50, DDX19B, CCT8, AZI2, TTC8, STK17B, SLC35F5, RPS23, RNF145, PRPF40A, PPP2R5C, NCOA5, METTL5, IFNAR1,
CDIP1, ATP6AP1L, ASCC1, ARL6IP6, ANKEF1, ANAPC16, WASHC4, VPS26B, USP53, PYROXD1, POU2F1, PFN2, NCAPD3, MARS2, EIF2S2, ARIH1, AJUBA, ZNF770, WDPCP, TRMT61B, TMX4, THUMPD3, RSL24D1, RPL23, PARP2,
NME1-NME2, NME1, MDH1, H3C2, GINS1, G3BP1, CCNL1, ZNG1F, ACAD9, WASHC5, UGP2, TRPC4AP, TOMM20, SPOPL, SAYSD1, NSMCE2, LRRC59, H3C3, FBXO48, CC2D1B, APLF, AIG1, ZNF843, ZNF426, UGGT2,
TRIQK, TFAM, SVIP, SCNN1G, POLR3F, PHOSPHO2, P4HA1, OXSM, NPRL2, NMI, NGLY1, MMUT, MED30, MAK, M6PR, LAPTM4A, KLRG1, KBTBD3, HNRNPA2B1, DZANK1, CYB561D2, CTXN2, CENPQ, CFAP210, CBX3,
BECN1, AASDHPPT, ZNF248, WDSUB1, TPP2, TOMM5, STK38L, SF3B5, NECTIN3, HMGCS1, HINT1, GLO1, DR1, NOPCHAP1, ARPIN-AP3S2, ARPIN, APPBP2, ZUP1, ZNF165, ZKSCAN8, WASL, TM2D1, STK25, SMAP2, SMAD2,
PRPF39, NPC2, KCTD2, ISCA2, GINS3, CERS6, C16orf46, ATP5PD, UQCC1, SMPDL3A, SCRN3, RAB18, PCCB, MSH6, MRPS5, IARS1, GADD45A, EXOSC9, CIRSR, BCAT1, AKIRIN2, STX7, SKP2, RSRC1, PPP1R3D,
POLE4, MFSD1, LMBRD2, GOLGA4, FAM217B, EPB41L4B, DHRS4, AFTPH, TIMMDC1, SUV39H2, SCOC, NDUFAF1, MRPL53, MORN2, INPP1, HUS1, DZIP3, DHX57, CNOT2, CIP2A, AVEN, AIP, UBR2, TRAPPC8, TDP2,
TCAIM, TATDN3, SPATA9, SLC23A2, RPL22L1, RNF103, RHOBTB3, RBM18, RABGEF1, PCMTD1, PARPBP, NUP37, NSL1, NME6, NHEJ1, MRRF, INTS13, HNRNPD, FGFR1OP2, DUS2, DDX28, DCP1A, CPE, CCDC59, ACOT13,
ABCB6, ZNF2, USO1, TBCK, STRAP, RPS20, RBM45, MRPL58, MRPL17, KIN, KIF27, KDM5A, GTPBP10, GHITM, EDEM2, CCDC86, CCDC77, BRIP1, ATP5F1C, AIMP1, YAE1, TSC1, TEFM, STK38, RPP21,
RANBP9, LRIF1, GFI1B, CADPS2, ANAPC10, ADPGK, ABCE1, ZSCAN12, TXNDC9, SRPRB, SECISBP2, PRIM2, POLR1B, MIA2, LARS2, LAMP1, SACK1D, FAM149B1, ETAA1, EIF5B, ECD, DNAJA2, DHX40, CRY1, CRLF3,
ACBD6, ZSCAN5A, WDR11, USP14, TMX1, RMDN2, RBM7, PTDSS1, MTERF3, MIGA1, GPR78, CROT, CDKN2AIP, CCNI, C11orf71, ATP5MC3, ATAD2B, ALG1, ZSCAN30, WDR37, USP31, TRIP11, TNFRSF21, SUCLG2, SNX17,
SNF8, SESN1, RAE1, PTRHD1, PTPN1, POLR1H, POLK, PMS1, CIMAP3, OSER1, ORMDL1, ORC4, NUP85, MTHFD2L, MBD5, MAGOHB, LYPLAL1, KPNB1, ITGB3BP, GORAB, FKBP1A, EIF2B4, EFCAB7, DNAJC10, DMTF1,
COMMD8, CHD1, CERT1, CENPO, CCNB1IP1, RLIG1, ALG10B, ABCC6, ZNF627, IFT70A, TIMM22, SYNRG, SPG11, SLC25A26, PPARGC1A, POTEF, PCMTD2, NUFIP2, NHLRC1, NAT10, MRPL3, MGA, GZF1, FZD6, CSE1L,
CDCA7, C2orf42, YTHDC2, VAMP4, TVP23B, TAF7, AFG2A, SDR39U1, SAR1B, RSRP1, RALGAPA1, NUDT6, MRPL19, METAP1, LPCAT4, KLHL20, FBXW2, ERCC4, DYNLRB2, DDX1, CCDC138, ZNG1B, ZCCHC9, XKR4, TRA2B,
TARS1, SGF29, PDE7A, KAAG1, GPN1, FAF1, DCDC2, DCAF8, CWC22, CEP350, CCDC121, ZDHHC21, ZDBF2, TRIAP1, TMX3, SEC62, RBM12, PWP1, OXA1L, NOL10, HINT3, CPNE1, CCDC102B, CALM1, RIMOC1,
ACADM, ZNF280D, ZNF184, TRPC1, TMED5, PSMF1, PSMD7, PPAN-P2RY11, PPAN, PDIA3, MYH7B, MTX2, GSS, GNPDA2, FBXO9, DRG1, CCDC18, C2orf69, AKAP11, YIPF4, WDR48, VPS54, TXNDC15, TRIM39, TAF3
